# FHIT

Organism: Homo sapiens
Source: Harmonizome dataset Pathway Commons Protein-Protein Interactions
Set type: interacting protein
Association: protein-protein associations from low-throughput or high-throughput protein-protein interaction data
Measurement: association by data aggregation

fragile histidine triad. This gene, a member of the histidine triad gene family, encodes a diadenosine 5',5'''-P1,P3-triphosphate hydrolase involved in purine metabolism. The gene encompasses the common fragile site FRA3B on chromosome 3, where carcinogen-induced damage can lead to translocations and aberrant transcripts of this gene. In fact, aberrant transcripts from this gene have been found in about half of all esophageal, stomach, and colon carcinomas. Alternatively spliced transcript variants have been found for this gene. [provided by RefSeq, Oct 2009] (NCBI Entrez Gene Database, 2272)

Genes (17):
- RAB40B (RAB40B, member RAS oncogene family)
- FDXR (ferredoxin reductase)
- CTNNB1 (catenin beta 1)
- GSN (gelsolin)
- UBC (ubiquitin C)
- LEF1 (lymphoid enhancer binding factor 1)
- MDH2 (malate dehydrogenase 2)
- SRC (SRC proto-oncogene, non-receptor tyrosine kinase)
- HSPD1 (heat shock protein family D (Hsp60) member 1)
- HNF4A (hepatocyte nuclear factor 4 alpha)
- MDM2 (MDM2 proto-oncogene)
- TRIM23 (tripartite motif containing 23)
- ALDH2 (aldehyde dehydrogenase 2 family member)
- UBE2I (ubiquitin conjugating enzyme E2 I)
- ETFB (electron transfer flavoprotein subunit beta)
- REL (REL proto-oncogene, NF-kB subunit)
- HSPE1 (heat shock protein family E (Hsp10) member 1)

Link: http://www.ncbi.nlm.nih.gov/gene/2272
